# Decreased tissue succinic semialdehyde dehydrogenase activity

Organism: Homo sapiens
Source: Human Phenotype Ontology gene annotations

Reduced level of succinic semialdehyde dehydrogenase (SSADH).

Genes with this phenotype in their diseases (1):
- ALDH5A1 (aldehyde dehydrogenase 5 family member A1): succinic semialdehyde dehydrogenase deficiency (OMIM:271980)

Identifier: HP:0032530
Synonyms: Decreased succinic semialdehyde dehydrogenase activity in cultured fibroblasts; Decreased succinic semialdehyde dehydrogenase leukocyte activity; Decreased succinic semialdehyde dehydrogenase level
Parent terms: is a Abnormal tissue enzyme concentration or activity
